Adrenal hyperplasia, congenital, type 5
Homo sapiens, DisGeNET, all sources

UMLS: C0268285
Class: Disease or Syndrome

Score 0.3 or more (2):
- CYP17A1 (cytochrome P450 family 17 subfamily A member 1)
- CYB5A (cytochrome b5 type A)

Score 0.1 to 0.3 (1):
- WBP1L (WW domain binding protein 1 like)

Score below 0.1, mostly text-mined (4):
AMH, CYP2B6, POMC, PPIG
